# early-onset epilepsy 2

Organism: Mus musculus
Source: Alliance of Genome Resources disease annotations
Evidence codes: IEA electronic annotation

An epilepsy characterized by neonatal to childhood onset of generalized tonic-clonic seizures that has material basis in heterozygous mutation in the SETD1A gene on chromosome 16p11.2.

Associated genes (1):
- Setd1a (SET domain containing 1A): implicated via orthology, IEA based on SETD1A (Hsa)

Identifier: DOID:0070471
Synonyms: early-onset epilepsy-2 with or without developmental delay; EPEDD; EPEO2; EPILEPSY, EARLY-ONSET, WITH OR WITHOUT DEVELOPMENTAL DELAY
Parent terms: is a autosomal dominant disease; is a Developmental Disabilities; is a early-onset epilepsy
